Organism: Mus musculus
Source: CellMarker 2.0
Tissue: Nerve
Condition: normal

Marker genes (1):
- Pecam1 (platelet/endothelial cell adhesion molecule 1): reported as Cd31; experiment (PMID 34586065)

Cell type: Endothelial cell, Nerve
Cell Ontology: CL:0000115
Papers: Profiling sensory neuron microenvironment after peripheral and central axon injury reveals key pathways for neural repair. eLife 2021 (PMID 34586065)
